Gene set: BL8229 (RNF219)
Species: Homo sapiens
Database: Harmonizome dataset NURSA Protein Complexes
Set type: protein complex
Association: protein-protein complex associations by identification of protein in complex recovered using IP-MS
Measurement: protein complex by immuno-precipitation followed by mass spectrometry

Genes (57):
HSPA1B, ZNF100, AASDHPPT, PAF1, FANCA, RDM1, RAB38, S100A9, PDHX, OBI1, GLDN, ECD, SLC22A6, DBT, KIFC1, HSPA5, DLST, EFTUD2, DDX39A, DCD, DSG1, UBA52, DLAT, DNHD1, KCNRG,
TUBB4B, TUBB, HSPA2, HSPA8, NUMA1, PLEKHG4, HSPA6, PAFAH1B3, TUBA3E, TOP2A, FLNA, ACTG1, HSPB1, TUBB6, DDB1, JUP, HSP90AB1, HM13, LMNA, SCARA5, CEP131, FHL3, DDX17, ANXA6, MYH9,
RUVBL2, PRPF8, TTN, TUBB2A, SNRNP200, HSP90AA1, SPACA7
